Relations of Homo sapiens CDC40 in curated interaction databases, through Pathway Commons

CDC40 interacts with ACE2 (BioGRID) [PMID 36057605]; AQR (IntAct) [PMID 28502770]; BCAS2 (IntAct/BioGRID) [PMID 28502770, 33961781]; BUD31 (IntAct) [PMID 28502770]; CAPZB (BioGRID) [PMID 35271311]; CASC3 (IntAct) [PMID 28502770]; CCDC12 (BioGRID) [PMID 26344197, 33961781]; CCT2 (BioGRID) [PMID 33961781]; CCT7 (IntAct/BioGRID) [PMID 28514442, 33961781]; CD44 (IntAct/BioGRID) [PMID 28514442, 33961781]; CDC5L (IntAct/BioGRID) [PMID 28502770, 29395067]; CEP170 (IntAct) [PMID 35709258]; CHCHD1 (BioGRID) [PMID 32877691]; CIT (BioGRID) [PMID 31586073]; CPSF6 (BioGRID) [PMID 35271311]; CRNKL1 (IntAct/BioGRID) [PMID 26344197, 28502770]; CRYAA (BioGRID) [PMID 24453475]; CWC15 (IntAct) [PMID 28502770]; CWC22 (IntAct) [PMID 28502770]; DDA1 (BioGRID) [PMID 37689310]; DDX39B (BioGRID) [PMID 35271311]; DDX41 (IntAct) [PMID 25920683]; DHX38 (HPRD) [PMID 9524131]; DHX8 (IntAct/BioGRID) [PMID 26186194, 28502770, 28514442, 33961781]; DNAJA2 (BioGRID) [PMID 33961781].
CDC40 interacts with DNAJC17 (BioGRID) [PMID 33961781]; EFTUD2 (IntAct/BioGRID) [PMID 26344197, 28502770, 33961781]; EIF4A3 (IntAct/BioGRID) [PMID 23084401, 28502770]; ELAVL2 (IntAct/BioGRID) [PMID 28514442, 33961781]; EP300 (BioGRID) [PMID 33742100]; EPS15 (BIND/IntAct/BioGRID) [PMID 9303539, 35044719]; ESR2 (BioGRID) [PMID 29509190]; FHIP1B (IntAct) [PMID 34882091]; FZR1 (BioGRID) [PMID 33306668]; H4C1 (BioGRID) [PMID 30804502]; H4C11 (BioGRID) [PMID 30804502]; H4C12 (BioGRID) [PMID 30804502]; H4C13 (BioGRID) [PMID 30804502]; H4C14 (BioGRID) [PMID 30804502]; H4C15 (BioGRID) [PMID 30804502]; H4C16 (BioGRID) [PMID 30804502]; H4C2 (BioGRID) [PMID 30804502]; H4C3 (BioGRID) [PMID 30804502]; H4C4 (BioGRID) [PMID 30804502]; H4C5 (BioGRID) [PMID 30804502]; H4C6 (BioGRID) [PMID 30804502]; H4C8 (BioGRID) [PMID 30804502]; H4C9 (BioGRID) [PMID 30804502]; HDLBP (BioGRID) [PMID 36244648]; HNRNPC (BioGRID) [PMID 33961781].
CDC40 interacts with HNRNPCL1 (BioGRID) [PMID 33961781]; HNRNPCL2 (BioGRID) [PMID 33961781]; HNRNPUL2 (BioGRID) [PMID 33961781]; IFI16 (BioGRID) [PMID 31665637]; ILF2 (IntAct/BioGRID) [PMID 26186194, 28514442, 33961781]; ISY1 (BioGRID) [PMID 26344197, 33961781]; KIAA1143 (IntAct/BioGRID) [PMID 28514442, 33961781]; LIN28B (BioGRID) [PMID 33961781]; LSM2 (BioGRID) [PMID 29395067]; LUC7L2 (IntAct/BioGRID) [PMID 26186194, 28514442, 33961781]; MAGOH (IntAct/BioGRID) [PMID 23084401]; MAGOHB (IntAct) [PMID 28502770]; MIR106B (BioGRID) [PMID 28431233]; MIRLET7A2 (BioGRID) [PMID 28431233]; MIRLET7E (BioGRID) [PMID 28431233]; MIRLET7G (BioGRID) [PMID 28431233]; MKI67 (IntAct/BioGRID) [PMID 26949251]; MOV10 (BioGRID) [PMID 22658674]; MYC (BioGRID) [PMID 29467282]; NKAPD1 (IntAct/BioGRID) [PMID 28514442, 33961781]; NR2C2 (BioGRID) [PMID 30463901]; NUP42 (BioGRID) [PMID 33961781]; NUPR1 (BioGRID) [PMID 32780723]; NXF1 (BioGRID) [PMID 22658674]; ODF2 (IntAct) [PMID 35709258].
CDC40 interacts with PFDN2 (IntAct/BioGRID) [PMID 28514442, 33961781]; PINK1 (BioGRID) [PMID 31300519]; PLEKHA4 (BioGRID) [PMID 31091453]; PLRG1 (IntAct) [PMID 28502770]; PNN (IntAct/BioGRID) [PMID 28514442, 33961781]; PPIE (BioGRID) [PMID 33961781]; PPIL1 (IntAct/BioGRID) [PMID 28502770, 33961781]; PRKN (BioGRID) [PMID 35509820]; PRKRIP1 (IntAct) [PMID 28502770]; PRPF19 (IntAct/BioGRID) [PMID 22365833, 28502770, 28514442, 29395067, 33961781]; PRPF8 (IntAct/BioGRID) [PMID 26344197, 28502770, 34079125]; PYHIN1 (BioGRID) [PMID 28077445]; RAF1 (BioGRID) [PMID 36244648]; RALY (BioGRID) [PMID 33961781]; RALYL (IntAct/BioGRID) [PMID 26186194, 28514442, 33961781]; RBM22 (IntAct) [PMID 28502770]; RBM39 (BioGRID) [PMID 28302793, 35271311]; RBM8A (IntAct) [PMID 28502770]; RHOBTB2 (BioGRID) [PMID 31871319]; RNPS1 (BioGRID) [PMID 33961781]; RTCB (BioGRID) [PMID 35271311]; SAP18 (BioGRID) [PMID 33961781]; SF3A1 (BioGRID) [PMID 35271311]; SF3A2 (BioGRID) [PMID 35271311]; SF3B1 (BioGRID) [PMID 35271311].
CDC40 interacts with SF3B3 (BioGRID) [PMID 26344197]; SLU7 (IntAct) [PMID 28502770]; SMAD2 (BIND/HPRD) [PMID 15761153]; SMURF1 (BIND/HPRD) [PMID 15761153]; SNIP1 (IntAct/BioGRID) [PMID 26186194, 28514442, 30404004, 33961781]; SNRNP200 (IntAct) [PMID 28502770]; SNRNP40 (IntAct/BioGRID) [PMID 28502770, 33961781, 37689310]; SNRPA (BioGRID) [PMID 35271311]; SNRPA1 (IntAct/BioGRID) [PMID 26186194, 26344197, 28502770, 28514442, 33961781]; SNRPB (IntAct/BioGRID) [PMID 28502770, 33961781, 35271311]; SNRPB2 (IntAct/BioGRID) [PMID 28502770, 33961781]; SNRPC (BioGRID) [PMID 33961781, 35271311]; SNRPD1 (IntAct) [PMID 28502770]; SNRPD2 (IntAct) [PMID 28502770]; SNRPD3 (IntAct/BioGRID) [PMID 28502770, 33961781]; SNRPE (IntAct/BioGRID) [PMID 28502770, 28514442, 33961781]; SNRPF (IntAct/BioGRID) [PMID 28502770, 28514442, 33961781, 35271311]; SNRPG (IntAct/BioGRID) [PMID 28502770, 28514442, 33961781]; SNRPGP15 (IntAct) [PMID 28514442]; SNRPN (IntAct/BioGRID) [PMID 28514442, 33961781]; SNW1 (IntAct/BioGRID) [PMID 26344197, 28502770, 33961781]; SRPK3 (BioGRID) [PMID 26344197]; SRRM2 (IntAct) [PMID 28502770]; SRSF3 (BioGRID) [PMID 33961781]; SRSF6 (BioGRID) [PMID 33961781].
CDC40 interacts with SRSF7 (BioGRID) [PMID 33961781]; STAU1 (BioGRID) [PMID 30948266]; SUZ12 (BioGRID) [PMID 24457600]; SYF2 (IntAct/BioGRID) [PMID 28502770, 28514442, 33961781]; TADA2A (BioGRID) [PMID 20508642]; TOP1 (BioGRID) [PMID 35271311]; TRAF2 (BioGRID) [PMID 10518213]; TRIM67 (BioGRID) [PMID 36215168]; TSSC4 (IntAct/BioGRID) [PMID 26186194, 28514442, 28561026, 33961781]; USB1 (IntAct/BioGRID) [PMID 26186194, 28514442, 33961781]; WDR83 (IntAct/BioGRID) [PMID 26186194, 28514442, 33961781]; XAB2 (IntAct/BioGRID) [PMID 26344197, 28502770]; YJU2B (BioGRID) [PMID 33961781]; ZC3H11A (BioGRID) [PMID 33961781]; ZC3H18 (IntAct/BioGRID) [PMID 28514442, 29298432, 33961781]; ZCCHC10 (BioGRID) [PMID 33961781]; ZRANB1 (BioGRID) [PMID 35944360].
CDC40 is in a complex with ACIN1 (CORUM) [PMID 12226669]; ALYREF (CORUM) [PMID 11991638, 12226669]; AQR (CORUM) [PMID 11991638, 12226669]; BCAS2 (CORUM) [PMID 12226669]; BUD13 (CORUM) [PMID 12226669]; BUD31 (CORUM) [PMID 12226669]; CACTIN (CORUM) [PMID 11991638, 12226669]; CD2BP2 (CORUM) [PMID 12226669]; CDC5L (CORUM) [PMID 11991638, 12226669]; CDK12 (CORUM) [PMID 12226669]; CFAP20 (CORUM) [PMID 12226669]; CIRBP (CORUM) [PMID 12226669]; CPSF6 (CORUM) [PMID 12226669]; CRNKL1 (CORUM) [PMID 11991638, 12226669]; CTNNBL1 (CORUM) [PMID 12226669]; CWC15 (CORUM) [PMID 11991638, 12226669]; CWC22 (CORUM) [PMID 11991638, 12226669]; CWC27 (CORUM) [PMID 11991638]; DDX17 (CORUM) [PMID 12226669]; DDX23 (CORUM) [PMID 11991638, 12226669]; DDX39B (CORUM) [PMID 12226669]; DDX3X (CORUM) [PMID 12226669]; DDX41 (CORUM) [PMID 11991638, 12226669]; DDX46 (CORUM) [PMID 12226669]; DDX5 (CORUM) [PMID 11991638, 12226669].
CDC40 is in a complex with DHX15 (CORUM) [PMID 12226669]; DHX16 (CORUM) [PMID 12226669]; DHX35 (CORUM) [PMID 11991638]; DHX38 (CORUM) [PMID 11991638, 12226669]; DHX8 (CORUM) [PMID 11991638, 12226669]; DHX9 (CORUM) [PMID 12226669]; DNAJC8 (CORUM) [PMID 12226669]; EFTUD2 (CORUM) [PMID 11991638, 12226669]; EIF4A3 (CORUM) [PMID 11991638, 12226669]; ESS2 (CORUM) [PMID 11991638, 12226669]; FRG1 (CORUM) [PMID 11991638]; GPATCH1 (CORUM) [PMID 11991638]; HNRNPA1 (CORUM) [PMID 11991638]; HNRNPA2B1 (CORUM) [PMID 11991638]; HNRNPA3 (CORUM) [PMID 11991638]; HNRNPC (CORUM) [PMID 11991638]; HNRNPF (CORUM) [PMID 11991638]; HNRNPH1 (CORUM) [PMID 11991638]; HNRNPK (CORUM) [PMID 11991638]; HNRNPM (CORUM) [PMID 11991638]; HNRNPR (CORUM) [PMID 11991638]; HNRNPU (CORUM) [PMID 11991638]; HTATSF1 (CORUM) [PMID 12226669]; IGF2BP3 (CORUM) [PMID 12226669]; IK (CORUM) [PMID 12226669].
CDC40 is in a complex with ISY1 (CORUM) [PMID 11991638, 12226669]; LSM2 (CORUM) [PMID 11991638, 12226669]; LSM3 (CORUM) [PMID 11991638, 12226669]; LSM4 (CORUM) [PMID 12226669]; LSM6 (CORUM) [PMID 12226669]; LSM7 (CORUM) [PMID 12226669]; LUC7L3 (CORUM) [PMID 12226669]; MAGOH (CORUM) [PMID 11991638, 12226669]; MFAP1 (CORUM) [PMID 12226669]; MOV10 (CORUM) [PMID 12226669]; MTREX (CORUM) [PMID 11991638, 12226669]; NCBP1 (CORUM) [PMID 12226669]; NCBP2 (CORUM) [PMID 12226669]; NUDT21 (CORUM) [PMID 12226669]; PABPC1 (CORUM) [PMID 11991638, 12226669]; PAXBP1 (CORUM) [PMID 12226669]; PLRG1 (CORUM) [PMID 11991638, 12226669]; PNN (CORUM) [PMID 11991638]; PPIE (CORUM) [PMID 11991638, 12226669]; PPIH (CORUM) [PMID 12226669]; PPIL1 (CORUM) [PMID 11991638, 12226669]; PPIL2 (CORUM) [PMID 12226669]; PPIL3 (CORUM) [PMID 11991638, 12226669]; PPM1G (CORUM) [PMID 12226669]; PPWD1 (CORUM) [PMID 11991638, 12226669].
CDC40 is in a complex with PRP4K (CORUM) [PMID 11991638, 12226669]; PRPF18 (CORUM) [PMID 12226669]; PRPF19 (CORUM) [PMID 11991638, 12226669]; PRPF3 (CORUM) [PMID 12226669]; PRPF31 (CORUM) [PMID 12226669]; PRPF4 (CORUM) [PMID 12226669]; PRPF40A (CORUM) [PMID 12226669]; PRPF6 (CORUM) [PMID 11991638, 12226669]; PRPF8 (CORUM) [PMID 11991638, 12226669]; PUF60 (CORUM) [PMID 12226669]; RALY (CORUM) [PMID 11991638]; RBM15 (CORUM) [PMID 12226669]; RBM17 (CORUM) [PMID 12226669]; RBM22 (CORUM) [PMID 11991638, 12226669]; RBM25 (CORUM) [PMID 12226669]; RBM39 (CORUM) [PMID 12226669]; RBM8A (CORUM) [PMID 11991638, 12226669]; RBMX (CORUM) [PMID 11991638]; RNPS1 (CORUM) [PMID 12226669]; SART1 (CORUM) [PMID 11991638, 12226669]; SF1 (CORUM) [PMID 12226669]; SF3A1 (CORUM) [PMID 11991638, 12226669]; SF3A2 (CORUM) [PMID 11991638, 12226669]; SF3A3 (CORUM) [PMID 11991638, 12226669]; SF3B1 (CORUM) [PMID 11991638, 12226669].
CDC40 is in a complex with SF3B2 (CORUM) [PMID 11991638, 12226669]; SF3B3 (CORUM) [PMID 11991638, 12226669]; SF3B4 (CORUM) [PMID 12226669]; SF3B6 (CORUM) [PMID 12226669]; SLU7 (CORUM) [PMID 11991638, 12226669]; SMNDC1 (CORUM) [PMID 12226669]; SMU1 (CORUM) [PMID 12226669]; SNRNP200 (CORUM) [PMID 11991638, 12226669]; SNRNP27 (CORUM) [PMID 12226669]; SNRNP40 (CORUM) [PMID 11991638, 12226669]; SNRNP70 (CORUM) [PMID 12226669]; SNRPA (CORUM) [PMID 12226669]; SNRPA1 (CORUM) [PMID 11991638, 12226669]; SNRPB (CORUM) [PMID 11991638, 12226669]; SNRPB2 (CORUM) [PMID 11991638, 12226669]; SNRPC (CORUM) [PMID 12226669]; SNRPD1 (CORUM) [PMID 11991638, 12226669]; SNRPD2 (CORUM) [PMID 11991638, 12226669]; SNRPD3 (CORUM) [PMID 11991638, 12226669]; SNRPE (CORUM) [PMID 11991638, 12226669]; SNRPF (CORUM) [PMID 11991638, 12226669]; SNRPG (CORUM) [PMID 11991638, 12226669]; SNU13 (CORUM) [PMID 12226669]; SNW1 (CORUM) [PMID 11991638, 12226669]; SPEN (CORUM) [PMID 12226669].
CDC40 is in a complex with SRRM1 (CORUM) [PMID 11991638, 12226669]; SRRM2 (CORUM) [PMID 11991638, 12226669]; SRRT (CORUM) [PMID 12226669]; SRSF1 (CORUM) [PMID 11991638, 12226669]; SRSF11 (CORUM) [PMID 12226669]; SRSF2 (CORUM) [PMID 12226669]; SRSF3 (CORUM) [PMID 12226669]; SRSF4 (CORUM) [PMID 12226669]; SRSF5 (CORUM) [PMID 12226669]; SRSF6 (CORUM) [PMID 12226669]; SRSF7 (CORUM) [PMID 12226669]; SRSF9 (CORUM) [PMID 12226669]; SYF2 (CORUM) [PMID 11991638, 12226669]; SYNCRIP (CORUM) [PMID 11991638]; TCERG1 (CORUM) [PMID 12226669]; TFIP11 (CORUM) [PMID 11991638, 12226669]; THOC1 (CORUM) [PMID 12226669]; THOC2 (CORUM) [PMID 12226669]; THOC3 (CORUM) [PMID 12226669]; THOC5 (CORUM) [PMID 12226669]; THOC6 (CORUM) [PMID 12226669]; THOC7 (CORUM) [PMID 12226669]; TRA2B (CORUM) [PMID 12226669]; TRIR (CORUM) [PMID 12226669]; TXNL4A (CORUM) [PMID 12226669].
CDC40 is in a complex with U2AF1 (CORUM) [PMID 11991638, 12226669]; U2AF2 (CORUM) [PMID 12226669]; U2SURP (CORUM) [PMID 12226669]; USP39 (CORUM) [PMID 12226669]; VIRMA (CORUM) [PMID 12226669]; WBP11 (CORUM) [PMID 12226669]; WDR83 (CORUM) [PMID 11991638]; WTAP (CORUM) [PMID 12226669]; XAB2 (CORUM) [PMID 11991638, 12226669]; ZCCHC8 (CORUM) [PMID 11991638]; ZNF207 (CORUM) [PMID 12226669].